ATPO
Homo sapiens, DGIdb

Targets (4):
- GRIA1 (glutamate ionotropic receptor AMPA type subunit 1): inhibitor; GuideToPharmacology
- GRIA2 (glutamate ionotropic receptor AMPA type subunit 2): inhibitor; GuideToPharmacology
- GRIA3 (glutamate ionotropic receptor AMPA type subunit 3): inhibitor; GuideToPharmacology
- GRIA4 (glutamate ionotropic receptor AMPA type subunit 4): inhibitor; GuideToPharmacology
